Organism: Homo sapiens
Source: Harmonizome dataset CORUM Protein Complexes
Set type: protein complex
Association: protein-protein complex associations from curated complexes
Measurement: association by literature curation

Genes (18):
- MED26 (mediator complex subunit 26)
- MED21 (mediator complex subunit 21)
- ACAD8 (acyl-CoA dehydrogenase family member 8)
- CDK8 (cyclin dependent kinase 8)
- MED1 (mediator complex subunit 1)
- MED17 (mediator complex subunit 17)
- MED24 (mediator complex subunit 24)
- MED4 (mediator complex subunit 4)
- MED25 (mediator complex subunit 25)
- CCNC (cyclin C)
- MED12 (mediator complex subunit 12)
- MED14 (mediator complex subunit 14)
- MED15 (mediator complex subunit 15)
- MED23 (mediator complex subunit 23)
- MED8 (mediator complex subunit 8)
- MED6 (mediator complex subunit 6)
- MED13 (mediator complex subunit 13)
- MED7 (mediator complex subunit 7)

Set: ARC complex
A ribonucleoprotein complex that contains members of the Argonaute family of proteins, additional protein subunits, and duplex siRNA; required for heterochromatin assembly and siRNA generation. Possibly involved in the conversion of ds siRNA to ss siRNA. (Gene Ontology, GO_0033167)
Link: http://mips.helmholtz-muenchen.de/genre/proj/corum/complexdetails.html?id=232
